Disease: glycosylphosphatidylinositol biosynthesis defect 21
Species: Homo sapiens
Database: GenCC gene-disease validity submissions
Identifier: MONDO:0032824

Genes (1):
- PIGU (phosphatidylinositol glycan anchor biosynthesis class U): moderate (autosomal recessive, Ambry Genetics); limited (autosomal recessive, ClinGen) PMID:30054924 PMID:31353022; limited (autosomal dominant, Illumina) PMID:12802054 PMID:30054924; strong (autosomal recessive, Labcorp Genetics (formerly Invitae)) PMID:29100095 PMID:31353022; 2 more
